Organism: Caenorhabditis elegans
Source: WormEnrichr library Phenotypes WormBase 2018
Set type: genes associated with a phenotype

Genes (19):
dlk-1 rad-54.L2 ced-12 acy-1 tph-1 fax-1 gpa-12 ced-7 ZK1290.18 daf-2 21ur-14885 hif-1 psr-1 rhgf-1 nrf-5 ced-10 ser-7 ced-9 ttr-52

Gene set: axon regeneration defective WBPhenotype:0001911
